Severe visual impairment
Homo sapiens, DisGeNET, all sources

UMLS: C1301509
Class: Disease or Syndrome

Score 0.1 to 0.3 (4):
SGSH, TULP1, TMCO1, NMNAT1

Score below 0.1, mostly text-mined (31):
RPE65, CRX, ABCA4, GUCY2D, MOG, TGFBI, VEGFA, CRB1, CLDN19, AMD1, AMD1P2, AQP4, ABCC6, ASAH1, DPYD, CFH, MYP2, OPA1, REG3A, RP9, USH2A, PROM1, LRAT, IQCB1, PDAP1,
LPIN1, IMPG2, METTL9, CEP290, FAM161A, RDH12
